# hypogonadotropic hypogonadism 22 with or without anosmia

Organism: Xenopus tropicalis
Source: Alliance of Genome Resources disease annotations
Evidence codes: IEA electronic annotation

A hypogonadotropic hypogonadism that has material basis in homozygous mutation in the FEZF1 gene on chromosome 7q31.

Associated genes (1):
- fezf1 (FEZ family zinc finger 1): implicated via orthology, IEA based on FEZF1 (Hsa)

Identifier: DOID:0090081
Synonyms: FEZF1-RELATED CONDITION; HH22
Parent terms: is a autosomal recessive disease; is a hypogonadotropic hypogonadism; is a Olfaction Disorders
